Organism: Danio rerio
Source: Gene Ontology annotations
Aspect: biological process
Evidence codes: IEA electronic annotation; ISS sequence or structural similarity

Genes annotated directly (1):
- nme6 (NME/NM23 nucleoside diphosphate kinase 6): involved in, ISS (occurs in mitochondrial matrix)

Genes annotated directly: involved in, IEA (4):
nt5c1aa, nt5c1ab, nt5c1bb, wu:fc97h11

Further genes annotated to more specific terms (172):
si:ch211-243j20.2, uck2b, impdh1a, mdh1b, parga, si:ch211-140m22.7, samhd1a, dnph1, uck1, h6pd, npr1b, gucy1a2, adcy3b, pgd, uck2a, aldob, nt5c2a, adcy6b, nudt15, dtymk, nme2a, pfas, pde4a, pde9ac, si:dkey-37g12.1,
gck, pde2a, papss2b, prpsap1, pfklb, naxd, si:dkey-219c10.4, ak2, pfkmb, eno4, nampt3.2, nme2b.1, tk2, si:dkey-261j15.2, adcy1b, nt5e, tpi1a, atp5f1c, uckl1b, adcy5, ctps1a, paics, pde8b, nudt17, tpi1b,
naprt, aldoca, nudt3b, adcy9b, si:ch211-132f19.7, ampd2b, pgam1b, gc2, pkma, afmid, adcy2a, impdh2, tkta, cad, atp5f1e, nme3, gucy2cb, haao, gucy2g, dck, aspdh, nme7, nampt1, si:ch73-236c18.8, kmo,
uckl1a, ak3, adcy7, cmpk2, gucy2d, adcy3a, aldocb, gapdh, nme4, nampt2, ampd2a, nudt1, entpd5a, impdh1b, pkmb, nudt4a, atp5mf, becn1, slc25a22a, nmnat3, pgls, npr1a, upp1, nme9, gucy1b2,
guk1a, adss1, entpd4, umps, nt5c2b, gucy2ca, sarm1, ran, si:cabz01112025.1, cdadc1, nudt18, nmnat1, mrpl24, npr2, adss2, hkdc1, mdh1aa, rfk, rrm1, si:ch73-236c18.9, exosc2, nppa, pnp6, zgc:103586, ampd3a,
pfkpb, nme5, slc25a13, adss2l, adcy9a, si:dkey-21c1.4, gmps, kynu, prtfdc1a, pde4bb, adsl, pfkla, ak9, gpib, gucy2f, nadk2, cmpk1, slc25a22b, pfkpa, cdaa, nampt4.1, nmnat2, naxe, shpk, ctps1b,
ak1, mt-atp8, dguok, adpgk2, adcy6a, opa1, itpa, nppc, nppb, adcy2b, si:dkey-22n8.3, gpia, nampt3.1, eno1a, g6pd, ccdc18, flad1, cnp, pargl, insra, si:dkey-206f10.1, atp6v1ab

GO term: nucleotide metabolic process
The chemical reactions and pathways involving a nucleotide, a nucleoside that is esterified with (ortho)phosphate or an oligophosphate at any hydroxyl group on the glycose moiety; may be mono-, di- or triphosphate; this definition includes cyclic nucleotides (nucleoside cyclic phosphates).
Identifier: GO:0009117
Synonyms: nucleotide metabolism
Parent terms: is a nucleoside phosphate metabolic process
Child terms with annotated genes: purine nucleotide metabolic process (142); pyrimidine nucleotide metabolic process (28); nucleotide biosynthetic process (105); nucleotide catabolic process (46); cyclic nucleotide metabolic process (36); ribonucleotide metabolic process (120); 2'-deoxyribonucleotide metabolic process (15); diadenosine polyphosphate metabolic process (2); nicotinamide nucleotide metabolic process (54); flavin adenine dinucleotide metabolic process (1)
